Organism: Homo sapiens
Source: Enrichr library DepMap WG CRISPR Screens Sanger CellLines 2019
Set type: genes whose CRISPR knockout reduces the fitness of a cancer cell line
Resource: https://depmap.org/

Genes (239):
ACLY, ACO2, ACTR3, AGAP6, AGR3, AKT1, ALG10, AMD1, AP1S2, APC, ARL3, ARPC3, ATAD1, ATP5F1B, ATP5PB, ATXN7L3, BAK1, BIRC6, BMI1, BORA, BRPF1, BTBD7, C12orf75, C1D, CABIN1,
CBX3, CCDC152, CDC25B, CDK12, CDK4, CENATAC, CENPT, CEP192, CEP350, CFHR3, CHCHD3, CHD4, COX20, COX6C, COX7C, CSDE1, CSNK2A1, CTC1, CYCS, DDX3X, DDX42, DNAJA1, DNM1L, DNMT1, DPY30,
DYNLL1, EAPP, ESR1, FAR2, FCGR1A, FECH, FOXA1, FOXM1, FTSJ3, FXN, GATA3, GHITM, GIGYF2, GML, GNG11, GRHL2, GYPE, H2BC5, HBS1L, HEPN1, HGF, HIBCH, HIRA, HPR, HUWE1,
IFNA21, ING3, INTS12, IPO7, ISCA1, ITGB5, KAT6A, KDM2A, KIAA1143, KMT5B, KRTAP4-7, LIN54, LRPPRC, LY75-CD302, MARS2, MCUB, MEAF6, MED26, MED29, METAP2, METTL15, MICOS10, MIS18BP1, MLST8, MRPL1,
MRPL11, MRPL17, MRPL24, MRPL27, MRPL32, MRPL35, MRPL37, MRPL38, MRPL4, MRPL41, MRPL43, MRPL47, MRPL48, MRPL50, MRPS11, MRPS18A, MRPS18C, MRPS2, MRPS25, MRPS30, MRPS31, MRPS33, MRPS35, MRPS5, MRPS6,
MTIF2, MTPAP, NAE1, NAMPT, NASP, NCKAP1, NDUFA11, NDUFA9, NDUFV2, NELFE, NFIA, NGRN, NKTR, NOP2, NOP53, NRBF2, NSMCE2, NSMCE3, NSMCE4A, NT5DC1, NUP58, OGDH, ORC5, PA2G4, PAF1,
PAGE5, PAICS, PCDH11X, PFDN1, PHF20, PIK3CA, POLR3G, POLRMT, PPAT, PPP1CA, PPP1R15B, PPP2CA, PRP4K, PSMC5, RANBP2, RBM28, RBM48, RFC1, RICTOR, RNF103-CHMP3, RNF4, ROMO1, RPAIN, RUMY4, RWDD4,
S100G, SAP130, SCAP, SKA3, SLC25A38, SLC31A1, SSX1, STAG1, STK3, STN1, STX4, STXBP3, STYX, SUMO2, TAFAZZIN, TARS2, TAS2R46, TCEAL7, TCERG1, TFEC, THAP12, TIMM23, TLK2, TM2D3, TMEM150C,
TOMM20, TOMM7, TTC19, TUFM, UBA3, UBA6, UBE2H, UGT1A9, UQCRH, UROD, USP18, USP36, UTP23, VEZF1, VPS35, WBP1, WDR46, WFDC11, WNK1, XAGE3, XRCC3, XRCC4, YAP1, YEATS4, YME1L1,
YPEL5, YWHAE, ZCRB1, ZMAT5, ZNF141, ZNF285, ZNF37A, ZNF486, ZNF574, ZNF730, ZNF790, ZNF91, ZRANB2, ZRSR2

Gene set: T-47D
